microRNA set: platelet-derived growth factor complex (GO:1990265)
Species: Mus musculus
Database: miEAA, GO Annotations indirect mature

microRNAs (2):
- mmu-miR-150-5p
- mmu-miR-31-5p
